Cerebral palsy ataxic
Homo sapiens, Enrichr library Rare Diseases AutoRIF Gene Lists

Set type: genes associated with a disease
Resource: https://amp.pharm.mssm.edu/geneshot/

Genes (28):
M6PR, SLC22A3, NUCLEOLIN, NKX2-1, INHA, ITPR1, BAD, DOLK, HIRA, SLC22A2, HP, SV2A, SPTBN2, KCNC3, PIP, RHO, XG, SV2B, HPRT1, CCS, KCNJ10, MBP, IGF2R, RAN, TRIO,
CD14, AIF1, UBE3A
